G protein activity
Aspergillus nidulans FGSC A4, Gene Ontology annotations

A molecular function regulator that cycles between active GTP-bound and inactive GDP-bound states. In its active state, binds to a variety of effector proteins to regulate cellular processes. Intrinsic GTPase activity returns the G protein to its GDP-bound state. The return to the GDP-bound state can be accelerated by the action of a GTPase-activating protein (GAP).

Identifier: GO:0003925
Synonyms: signaling G protein activity
Parent terms: is a GTPase activity; is a molecular function regulator activity
Aspect: molecular function
Evidence codes: IBA biological aspect of ancestor; IEA electronic annotation; ISS sequence or structural similarity

Genes annotated directly (1):
- rhoA: enables, IEA; ISS

Genes annotated directly: enables, IEA (6):
ANIA_04685, cdc42, rasA, rho2, rho3, rhoC

Genes annotated directly: enables, IBA (5):
ANIA_03090 avaA fadA ganB srgA
